Organism: Homo sapiens
Source: Harmonizome dataset Pathway Commons Protein-Protein Interactions
Set type: interacting protein
Association: protein-protein associations from low-throughput or high-throughput protein-protein interaction data
Measurement: association by data aggregation

Genes (2):
CD93, SFTPA1

Gene set: SFTPA2
surfactant protein A2. This gene is one of several genes encoding pulmonary-surfactant associated proteins (SFTPA) located on chromosome 10. Mutations in this gene and a highly similar gene located nearby, which affect the highly conserved carbohydrate recognition domain, are associated with idiopathic pulmonary fibrosis. The current version of the assembly displays only a single centromeric SFTPA gene pair rather than the two gene pairs shown in the previous assembly which were thought to have resulted from a duplication. [provided by RefSeq, Sep 2009] (NCBI Entrez Gene Database, 729238)
Link: http://www.ncbi.nlm.nih.gov/gene/729238
